# negative regulation of cell population proliferation

Organism: Drosophila melanogaster
Source: Gene Ontology annotations
Aspect: biological process
Evidence codes: IBA biological aspect of ancestor; IDA direct assay; IEA electronic annotation; IGI genetic interaction; IMP mutant phenotype; ISS sequence or structural similarity; TAS traceable author statement

Any process that stops, prevents or reduces the rate or extent of cell proliferation.

Genes annotated directly (39):
- Atg17 (Autophagy-related 17): involved in, IEA
- Axud1 (AXIN1 up-regulated 1): involved in, IMP PMID:19084594
- brat (brain tumor): involved in, IMP PMID:16774999
- CG10939 (uncharacterized protein): involved in, IGI with Mer PMID:25204795
- CG33172 (uncharacterized protein): involved in, ISS
- CG6770 (uncharacterized protein): involved in, IBA
- Csk (C-terminal Src kinase): involved in, IMP PMID:15254235
- Cul5 (Cullin 5): involved in, IMP PMID:20140218
- Dronc (Death regulator Nedd2-like caspase): involved in, IDA PMID:22555454
- ex (expanded): involved in, IGI with Mer PMID:10683183; IMP PMID:10683183; IGI with Mer PMID:16341207; IMP PMID:17258190; 1 more
- foxo (forkhead box, sub-group O): acts upstream of, IMP PMID:12844367; IMP PMID:12893776; IMP PMID:12908874
- ft (fat): involved in, IMP PMID:10842062; IMP PMID:16996265; IMP PMID:17045801; IMP (occurs in imaginal disc cell) PMID:1959133
- gig (gigas): involved in, IGI with FB:FBgn0290397 PMID:11348591
- ham (hamlet): involved in, IMP PMID:24630726
- hfp (half pint): involved in, IMP PMID:26074141
- hpo (hippo): involved in, IMP PMID:12941273; IMP PMID:14502294; IMP PMID:26821647
- Hsp83 (Heat shock protein 83): involved in, IMP PMID:24086162
- l(3)mbt (lethal (3) malignant brain tumor): involved in, IMP PMID:21857667
- Lam (Lamin): acts upstream of, IMP PMID:25417159
- mats (mob as tumor suppressor): involved in, IMP (occurs in imaginal disc cell) PMID:15766530; IMP PMID:19913529
- Mer (Merlin): involved in, IGI with ex PMID:10683183; IMP PMID:10683183; IGI with ex PMID:16341207; IMP PMID:16996265; 3 more
- MFS10 (Major Facilitator Superfamily Transporter 10): involved in, IMP (occurs in midgut) PMID:37138087
- Nos (Nitric oxide synthase): involved in, TAS PMID:10556972
- Pkc98E (Protein C kinase 98E): involved in, IMP PMID:21847093
- pros (prospero): involved in, IMP PMID:16774999
- Pten (Phosphatase and tensin homolog): acts upstream of, IMP PMID:10556061 | involved in, IMP PMID:10617573; IEA
- Ptp61F (Protein tyrosine phosphatase 61F): involved in, IMP PMID:23339871; IMP PMID:36384105
- PXo (P[[i]]-sensitive XPR1 orthologue): involved in, IMP (occurs in midgut) PMID:37138087
- Rox8 (Rox8): involved in, IMP PMID:33203680
- sav (salvador): involved in, IMP PMID:12202036; IMP PMID:12421711; IBA
- scrib (scribble): involved in, IMP PMID:14681682
- sds22 (sds22): involved in, IGI with Ras85D PMID:21399659; IGI with scrib PMID:21399659
- slmb (supernumerary limbs): involved in, IMP PMID:25053431
- Snr1 (Snf5-related 1): involved in, IMP PMID:12482982
- Sox15 (Sox box protein 15): involved in, IMP PMID:19176582
- Tsc1 (Tsc1): involved in, IGI with gig PMID:11348591; IMP PMID:12172554; IBA
- Utx (Utx histone demethylase): involved in, IMP PMID:20212086
- Uvrag (UV-resistance associated gene): involved in, IMP PMID:21729695
- wts (warts): involved in, IMP PMID:19531584; IGI with mats PMID:19913529; IMP PMID:26821647; IMP PMID:7698644

Further genes annotated to more specific terms (37):
ago, ana, bam, Bap60, bgcn, brm, CG10764, CSN5, Ctr9, Doa, dom, erm, Fmr1, HDAC3, heix, key, kibra, l(2)gl, lwr, MAGE, mfas, mir-279, Mmp2, mor, mts,
Ntan1, numb, osa, Pez, polo, pxb, Rel, sd, smg, tws, Vps25, wdp

Identifier: GO:0008285
Synonyms: down regulation of cell proliferation; down-regulation of cell proliferation; downregulation of cell proliferation
Parent terms: is a regulation of cell population proliferation; is a negative regulation of cellular process
Regulates: negatively regulates cell population proliferation
Child terms with annotated genes: negative regulation of hemocyte proliferation (7); negative regulation of epithelial cell proliferation (2); negative regulation of glial cell proliferation (7); negative regulation of fat cell proliferation (1); negative regulation of germ cell proliferation (4); negative regulation of neural precursor cell proliferation (21); negative regulation of stem cell proliferation (6)
